Organism: Homo sapiens
Source: DisGeNET, all sources
Class: Neoplastic Process

Score 0.3 or more (1):
PLAG1

Score below 0.1, mostly text-mined (19):
HAS2, HMGA2, DDIT3, CDK4, CDKN2A, COL1A2, COL3A1, CYP1A2, DES, FUS, LEP, LEPR, MDM2, PGF, RAB2A, RAD51B, DERL2, BOC, H3P10

Disease: Lipoblastoma
UMLS: C1260965
